Organism: Gallus gallus
Source: Gene Ontology annotations
Aspect: cellular component
Evidence codes: IBA biological aspect of ancestor; IDA direct assay; IEA electronic annotation; ISS sequence or structural similarity

Genes annotated directly (9):
- DPP9 (dipeptidyl peptidase 9): part of, IEA
- CD2AP (CD2 associated protein): is active in, IBA
- MYH9 (myosin, heavy chain 9, non-muscle): located in, IEA; ISS PMID:1912569
- ACTN1 (actinin, alpha 1): located in, IDA (part of gizzard smooth muscle) PMID:9314536
- DOCK8 (dedicator of cytokinesis 8): is active in, IBA | located in, IEA
- CSRP1 (cysteine and glycine rich protein 1): located in, IDA (part of gizzard smooth muscle) PMID:9314536
- SHTN1 (shootin 1): is active in, IBA | located in, IEA
- SCRIB (scribble planar cell polarity protein): colocalizes with, IEA
- CDC42 (cell division cycle 42): is active in, IEA

Genes annotated directly: located in, IEA (23):
- VIM (vimentin)
- FSCN1 (fascin actin-bundling protein 1)
- RLTPR (RGD motif, leucine rich repeats, tropomodulin domain and proline-rich containing)
- PHLDB2 (pleckstrin homology like domain family B member 2)
- CYFIP1 (cytoplasmic FMR1 interacting protein 1)
- RAPH1 (Ras association (RalGDS/AF-6) and pleckstrin homology domains 1)
- CCDC88A (coiled-coil domain containing 88A)
- JMY (junction mediating and regulatory protein, p53 cofactor)
- ABL1 (ABL proto-oncogene 1, non-receptor tyrosine kinase)
- FIGNL2 (fidgetin like 2)
- EPB41L5 (erythrocyte membrane protein band 4.1 like 5)
- STON1 (stonin 1)
- KDF1 (keratinocyte differentiation factor 1)
- CXCR4 (C-X-C motif chemokine receptor 4)
- SLK (STE20 like kinase)
- GBF1 (golgi brefeldin A resistant guanine nucleotide exchange factor 1)
- SH3BP1 (SH3 domain binding protein 1)
- CARMIL1 (capping protein regulator and myosin 1 linker 1)
- ARPC2 (actin related protein 2/3 complex subunit 2)
- CORO1B (coronin 1B)
- A0A8V0XW03
- ARF1 (ADP ribosylation factor 1)
- PAFAH1B1 (platelet activating factor acetylhydrolase 1b regulatory subunit 1)

Further genes annotated to more specific terms (226):
SYNE2, ERBB2, MYO6, CSPG4, UNC5C, INPP5K, PLCG1, WWC1, ADAM17, JCAD, S100A11, CAPG, NRBP1, AMOTL1, GABRA4, EEF1A1, PEAR1, KCNB1, PSD, PPP1R19B, TLN2, A0A8V0YTP2, RDX, PDLIM4, ARHGAP31,
CDC42BPA, ARHGEF6, BAIAP2, ITSN1, IQGAP2, TWF2, ABLIM1, PSTPIP1, SHISA6, CTTN, EN2, MTMR14, ACAP2, RAC1, APBB1, CASP8, PLEK2, SPATA13, MYO9B, CTNNA3, CTNNB1, GDPD2, PSD3, CAPZB, GPER1,
PTPN13, NEDD9, PARVA, NF2, BLOC1S6, PHACTR4, CLIP1, APPL2, PKN2, GABRA6, WASF2, AKAP5, DLC1, FRMD4B, EGFR, ARF6, AMOT, ACTA2, P4HB, PAK1, ITGB1, AIF1L, CDH2, SAMSN1, PLCE1,
DAG1, SCYL3, ROCK1, SH3BGRL3, SLC9A3R1, PSD2, HIP1R, A0A8V1AFM6, DAGLA, CTNNA1, RIPOR2, MACF1, FGR, A0A8V0ZI40, APPL1, SLC1A2, LOC101750560, PDLIM3, ALS2, KITLG, PALLD, TUBB3, APC2, MYO1G, MYLK,
ANTXR1, SGCE, PARVB, SRC, RAPGEF3, SH2B1, ABLIM3, GABRA3, KCNC4, PTPRK, EFHD2, STMN2, FAP, PLEKHH2, PDGFRB, GABRE, ITGAV, MYO1A, TLN1, CDK6, PODXL, PTK2B, VIL1, IGF2BP1, PLEKHA1,
MTMR9, SH3YL1, DBNL, EPS8, FGD4, ARHGEF7, DPP4, PLEKHO1, KCNC2, EPHA2, SLC39A6, ARHGAP44, MTSS1L, MTM1, ANKRD28, DBN1, PDPN, GABRG1, MKLN1, LOC107056280, ENAH, ABI3, KANK1, ARFIP2, DUSP22,
FER, CDC42BPB, KPTN, C2CD5, ADGRV1, TESC, TLR4, SH3RF1, CLCN2, SNX2, CLRN1, EZR, SRGAP2, ASAP3, DGKZ, ILK, INPP5J, FAM107A, PACSIN2, PTPRJ, PLXND1, SHISA9, LOC107050775, ARHGAP18, USH2A,
WASF3L, NME2, ABI2, ITGB3, ITGB1BP1, PLCG2, RAB40B, S100B, BCAR1, APC, COBL, SPTBN1, TRPV1, CDH1, ARHGEF7L, LIMA1, VASP, PIP5K1A, CNTNAP2, PDXP, KCNC1, SYNJ2, ACTB, ARHGEF2, NCKAP1,
ABITRAM, SHISA8, CIB1, ATP6AP2, WASF3, BMX, PACSIN1, PDLIM1, LAMP5, GABRG2, EVL, THEM4, PLA2G4F, GSN, S100A6, GABRA1, SNX1, RAP2A, EPS8L2, PLCG1L, KIF18A, A0A8V0XKN9, MYO1C, GABRA5, ANGPTL3,
SWAP70

GO term: cell leading edge
The area of a motile cell closest to the direction of movement.
Identifier: GO:0031252
Synonyms: front of cell; leading edge of cell
Parent terms: is a cellular anatomical structure
Child terms with annotated genes: ruffle (109); lamellipodium (133); leading edge membrane (103); leading edge of lamellipodium (1)
